retromer, cargo-selective complex
Arabidopsis thaliana, Gene Ontology annotations

The trimeric subcomplex of the retromer, believed to be closely associated with the membrane. This trimeric complex is responsible for recognizing and binding to cargo molecules. The complex comprises three Vps proteins in both yeast and mammalian cells: Vps35p, Vps29p, and Vps26p in yeast, and VPS35, VPS29 and VPS26A or VPS26B in mammals.

Identifier: GO:0030906
Synonyms: cargo-selective retromer subcomplex; retromer complex, inner shell; retromer CSC; retromer, cargo recognition complex; retromer, CRC
Parent terms: is a membrane protein complex; part of retromer complex
Aspect: cellular component
Evidence codes: IBA biological aspect of ancestor; IEA electronic annotation

Genes annotated directly (5):
- VPS26A (vacuolar protein sorting 26A): part of, IBA
- VPS26B (vacuolar protein sorting 26B): part of, IBA
- VPS35A (vacuolar protein sorting-associated 35A-like protein): part of, IEA
- VPS35B (VPS35 homolog B): part of, IEA
- VPS35C (VPS35 homolog C): part of, IEA
